Phenotype: mitochondrial fission
Species: Danio rerio
Database: ZFIN single-gene phenotypes, by affected structure or process
Description: The division of a mitochondrion within a cell to form two or more separate mitochondrial compartments.
Identifier: GO:0000266
Synonyms: mitochondrial division
Parent terms: is a mitochondrion organization; is a organelle fission
Aspect: biological process

Genes whose perturbation gives this phenotype (1):
- slc25a46 (solute carrier family 25 member 46): (disrupted) WT + MO1-slc25a46 ZDB-PUB-150715-10
